Gene list: nephron epithelium morphogenesis
Species: Homo sapiens
Database: Harmonizome dataset GO Biological Process Annotations
Description: The process in which the anatomical structures of the nephron epithelium are generated and organized. The nephron epithelium is a tissue that covers the surface of a nephron. (Gene Ontology, GO_0072088)
Link: http://amigo.geneontology.org/amigo/term/GO:0072088
Set type: biological process
Association: gene-biological process associations from curated gene annotations
Measurement: association by literature curation

Genes (13):
- AHI1 (Abelson helper integration site 1)
- GPC3 (glypican 3)
- HES1 (hes family bHLH transcription factor 1)
- HES5 (hes family bHLH transcription factor 5)
- HNF1B (HNF1 homeobox B)
- KLHL3 (kelch like family member 3)
- LGR4 (leucine rich repeat containing G protein-coupled receptor 4)
- OSR1 (odd-skipped related transcription factor 1)
- PKD1 (polycystin 1, transient receptor potential channel interacting)
- TACSTD2 (tumor associated calcium signal transducer 2)
- WNK4 (WNK lysine deficient protein kinase 4)
- WNT11 (Wnt family member 11)
- WNT9B (Wnt family member 9B)
